Organism: Mus musculus
Source: Enrichr library Allen Brain Atlas
Set type: genes expressed above or below the brain average in a brain structure
Resource: http://www.brain-map.org/

Up-regulated or higher (301):
Mtr, Gng12, Doc2a, Col12a1, Ostm1, Srr, Kcnh6, Imp4, Dlst, Vps4b, C17ORF75, Atl1, Gadl1, Or10j5, Ndufc2, Sh3bgrl3, Nfatc1, C9ORF16, Atp6ap2, Abcf2, Cdh11, Ppid, Trmt1, Myl4, Bmp3,
Asap2, Psmb6, Apbb1, C15ORF57, Bltp3b, S1pr3, Gpr176, Dkk3, Ppm1k, Pfkl, Ulk3, Zmym2, Hivep1, Zfp365, Sstr4, Zmat2, ZNF43, Gba2, Rab1a, Scrn1, Capzb, Sgtb, Cnrip1, Cort, Tada3,
Tfr2, Ptgs1, Vps35, Ppme1, Cyp17a1, Cdc37l1, Commd4, Vps29, Fam131b, Adgrf1, Psip1, SAA2-SAA4, Hgs, Pkp4, Cdipt, C14ORF80, Cdh10, Lratd2, Ipo5, Dedd, Creg2, Psmd2, Dpy19l1, Afg2a, Ppp2r2c,
Ppa1, Bpnt1, Serinc2, Bsdc1, Taf15, St6gal2, Grik3, D130043K22Rik, Fam117b, Stx7, Capn5, C4ORF46, Dip2b, Leng9, Arhgap25, Or4e2, Palm3, Tsc2, Rnpep, Crkl, Hspa4, Adnp, Hnmt, Ndst1, Clcf1,
Tmem74, Atp6v0c, Rnf186, Zfp287, Usp14, Nt5c, Chrna2, Ccdc124, Rgs11, Cuedc2, Rab26, Slc50a1, Ntaq1, Fmn2, Msl3, Satb1, Srebf2, Dusp3, Prpf18, Prom2, Adam10, Egfl7, Stk11, Htatip2, Mettl9,
Rell1, Dsg3, Grm3, CDK11A, Scn10a, Gk5, Map2k3, Dnaaf10, Usp32, Nipal3, Gins1, Tmem94, Tmed9, Cdon, Eps15, Nudt4, Galnt14, Myo5a, Clk3, Ptp4a1, Ltk, Sox8, Tmem45a, Tbc1d24, Wnt10a,
Rapgef1, Rab11fip4, Abcb7, Slc1a2, Tmeff1, Rptor, B3galt1, Septin3, Aldh1b1, Tmem238, Ssr2, Dyrk2, Lypd6, Hs3st2, Sdk2, Secisbp2, Raph1, Strbp, KIAA1462, Tpd52, Prickle1, Cfap251, Ros1, Kctd20, Bsn,
Spaca4, Phrf1, Omg, Trak2, Igsf21, Wipf2, RNF113A, Ube2k, Neb, Tle4, Grm8, Ptp4a3, Wipi2, Klhl20, Dyrk1a, Vps33b, Atp2a2, C19ORF68, Mrpl48, Psmd1, Cggbp1, Pdpk1, Rock2, Psmc2, Slc4a10,
Stk40, Antxrl, Slc35b4, Tox, Ppp2ca, Atp5mk, Atf6, Gfra2, Aip, Dusp7, Sec24c, Ybx2, Slc49a4, Pa2g4, Scg3, Chsy3, Gpr82, Pigh, Svop, Jam3, Sfxn3, Mbip, Cdk13, Satb2, Sema5a,
Srpx, Zfp664, Arhgap32, Dennd4b, Ubap2, Smpd1, Kremen1, Magi2, C19ORF57, Sft2d1, Inppl1, Krt80, Ndufb9, Uxt, Lactb2, C2ORF44, Zbtb7a, Tsn, Rhbdl3, Psd3, Rnf114, Snw1, Smap1, Mettl3, Actr8,
Nudt18, Elp1, Morn1, Mphosph10, Spock1, Pip4k2c, Ccl5, Ide, Clcn2, Rxfp2, Ube2e2, Eif2b5, Mbd5, Frmpd4, Sulf2, Ubxn6, Dennd5b, Esco1, Tmem50a, Dnttip1, Slc25a22, Cwh43, Ly6g6c, Hip1r, C12ORF45,
Krt16, Ephb6, Lnpep, Flrt1, Dpp9, Ndufa2, Ddx42, Mb, Mfn2, Tmem64, Fer, Opcml, Tshr, Asb7, Nsd3, Xpnpep1, Tmem63c, Slc1a4, Snx13, Dtwd2, Herc4, Ssbp3, Bbs1, Itgad, Nptx2,
Yipf1

Down-regulated or lower (300):
Abcb4, Accs, Adamtsl4, Adcy4, Aebp1, Agpat2, Aif1l, Aktip, Aldh9a1, Angpt1, Ankrd2, Ankrd35, Aox1, Aqp4, Arfip1, Arhgap17, Arhgap24, Arl9, Art4, Asf1b, Astl, Atp13a4, Axl, Bambi, Bcl2l10,
Bcl2l12, Birc7, Btc, Btd, Btla, Btn1a1, C11ORF53, C12ORF29, C14ORF37, C19ORF47, C1ORF228, C1ql2, C3, C4ORF50, C5ar1, C6ORF165, C9ORF117, Cachd1, Calb2, Card9, Carns1, Cav1, Cbln4, Ccdc137, Ccdc78,
Ccl28, Cd274, Cd4, Cdc45, Cdh17, Cdh22, Cdkl4, Cela1, Cfap65, Chad, Chpt1, Ciao1, Cldn10, Clic6, Clrn3, Cndp1, Cnmd, Cnpy1, Cntd1, Col11a1, Col9a1, Commd5, Cul7, Cyp2s1, CYP4F12,
Cysltr1, Cysltr2, Dbi, Dbp, Ddx59, Dgkk, Dlk1, Dll1, Dmc1, Dmrt3, Dpf3, Dpy19l4, Dqx1, Dtx3l, Edaradd, Eml6, Emp3, Exosc3, Fam178b, Fbln1, Fbln5, Fcer1g, Fgd5, Fhit, Fign,
Fmod, Foxd3, Fsd1l, Fshb, G3bp1, G6pc2, Gabrg1, Gabrq, Galnt1, Gbp2, Gdf9, Ghsr, Gimap6, Gja5, Gja8, Gjd3, Gnat3, Gnrh1, Golt1a, Gpc3, Gpr108, Gpr141, Gpr171, Grap2, Greb1,
Haus8, Hc, Hlcs, Hoxd10, Htr3b, Id4, Ift52, Igf2bp3, Ikzf1, Il17rb, Inpp4b, Isl1, Islr, Isoc1, Itih2, Jam2, Kcnj16, Kif26b, Klhl25, Kmt5c, Krt25, Lama1, Lap3, Lca5l, Lck,
Ldoc1, Lim2, Lmbr1l, LOC100507656, LOC100652824, Lyzl1, Mageb1, Gckr, Mapk12, Ebf3, Mc1r, Me2, Med31, Mepe, Mex3a, MGC50722, Mid1, Mmel1, Morn3, Mpp4, Mpped2, Mrpl35, Nemp1, Nrf1, Nfkbie,
Nif3l1, Nlrp5, Nr2e3, Nts, Nubpl, Nup155, Nup43, Nutf2, Nxn, OR4C45, Or6s1, Orc3, Pabpc4, Pard3, Pard6g, Parva, Parvg, Pax6, Pcsk6, Pctp, Peg10, Pif1, Pigv, Pla2g7, Plaat3,
Plpp5, Pofut2, Rpa2, Pou4f3, Ppcs, Prdx6, Prelp, Proc, Prr5, Prr5l, Prrg4, Ptafr, Ptpn18, Pycr3, Qprt, Rab27a, Rbm47, Rbp1, Rcan3, Rcbtb2, Rcl1, Rec8, Retn, Rhof, Rnf135,
Rspo3, Rufy4, Rxrb, Ryk, Sash1, Scaper, Scara5, Sdc4, Sdsl, Sec31b, Serpind1, Sfxn4, Shh, Shmt2, Shroom1, Slc10a6, Slc17a6, Slc18a1, Slc22a5, Slc26a6, Slc27a2, Slc29a1, Slc2a4, Slc34a2, Slc36a4,
Slc39a12, Slc41a3, Slc4a4, Sparc, Spo11, Spon2, Srpra, Stat3, Stk32a, Sync, Tacr3, Taf4b, Tarm1, Tbc1d4, Tbrg4, Tex101, Timm50, Tmco4, Tmem128, Tmem167, Tmem205, Tmem207, Tmem219, Tmprss6, Tnfsf8,
Tnk1, Tpp1, Trim47, Ttll3, Txnrd2, Ube2f, UGT1A3, Unc13d, Uts2, Vpreb3, Vwa1, Vwf, Wdr18, Yars1, Zbbx, Zbtb20, Zc3h12c, Zcwpw1, Zdhhc20, Zfhx4, Zfp423, Zfp521, Zfp750, Znhit6, Zswim3

Gene list: Anterior cingulate area, dorsal part, layer 6a
